Organism: Xenopus tropicalis
Source: Alliance of Genome Resources disease annotations
Evidence codes: IEA electronic annotation

Associated genes (6):
- adra2a (adrenoceptor alpha 2A): implicated via orthology, IEA based on ADRA2A (Hsa)
- cav1 (caveolin 1): implicated via orthology, IEA based on CAV1 (Hsa)
- lmna (lamin A/C): implicated via orthology, IEA based on LMNA (Hsa), Lmna (Mmu)
- plaat4 (phospholipase A and acyltransferase 4): implicated via orthology, IEA based on PLAAT3 (Hsa)
- pparg (peroxisome proliferator activated receptor gamma): implicated via orthology, IEA based on Pparg (Mmu)
- zmpste24 (zinc metallopeptidase STE24): implicated via orthology, IEA based on Zmpste24 (Mmu)

Further genes annotated to more specific terms (7):
cidec lipe lmnb1 lmnb2 lmnb3 notch3 plin1

Disease: familial partial lipodystrophy
A partial lipodystrophy characterized by abnormal subcutaneous adipose tissue distribution beginning in late childhood or early adult life.
Identifier: DOID:0050440
Synonyms: familial partial lipodystrophies; Koberling Dunnigan Syndrome; reverse partial lipodystrophies; reverse partial lipodystrophy
Parent terms: is a partial lipodystrophy
Child terms with annotated genes: familial partial lipodystrophy type 2 (4); familial partial lipodystrophy type 5 (1); familial partial lipodystrophy type 3 (1); familial partial lipodystrophy type 4 (1); familial partial lipodystrophy type 6 (1); familial partial lipodystrophy type 1 (1)
